IRF4 (interferon regulatory factor 4)
Homo sapiens, ChEA3 tissue library, osteoblast

Content: genes co-expressed with the factor in samples of this tissue

Co-expressed genes (300):
RBM22P5, AC026150.6, REXO1L12P, ADIG, RP11-605F14.2, CCER1, NEUROG1, OPN1LW, ATP4A, FGF22, ACTL11P, ZNRF4, PGLYRP2, AKAP8P1, AC008069.2, MOBP, FBXW10, VCX, NLRP13, RBBP8NL, FOXN4, GOLGA6D, TTLL8, RP11-720N19.1, SYT17,
FLT3, HMGB1P8, MUC17, AC009945.4, TSEN2P1, AQP2, ACTL6B, TMEM202, LMAN1L, RP11-296L22.7, SPDEF, ACTRT2, GUSBP10, RP11-388M20.7, CCL14, SSTR3, NDP, KRTAP12-2, MSRB1P1, DDX39AP1, ADGRD2, OR56A4, TCP11X2, TBC1D3P7, SRMP1,
ACTRT1, TMEM225, CYP2A13, CTD-2022H16.1, MTND4P11, KB-1562D12.2, RP11-568G20.2, TDRD15, KRT18P67, SPATS1, TCEAL4P1, DYDC1, ADRA1A, RP13-643D4.1, HTR3D, RP11-635O16.1, IGLL5, CST9L, MAGEB1, OR13C4, CATSPERG, IDO2, RP11-398A8.1, DNAH9, RP11-221H10.1,
DNAH2, OR4D1, VPREB1, RP11-270M14.1, HYAL6P, GPR142, KRT18P1, GXYLT1P2, MTCYBP15, IGHE, USP17L22, SRCIN1, CCDC27, FCGR2B, EPHA10, IGHV3OR16-13, TRGC1, BEND2, CD300LG, KRT33A, RP11-342M1.7, AGXT, OR51C1, MUC22, CEACAM18,
RP11-536C10.3, CR1, CTB-88F18.2, LA16C-60G3.7, SPMIP5, HMHB1, TCAM1P, RASEF, AHCYP5, AC092568.1, FAM32BP, MRPS36P2, RP4-809F18.1, ONECUT1, CLEC4M, ELOCP33, ZNF366, RP11-22N12.2, PGBP, SIGLEC20P, ABCC12, PADI6, NIFKP8, FAM231C, SRRM4,
CD3D, CH17-53B9.4, AC009474.1, OR7E25P, VN2R3P, RP11-204E4.4, CNN2P3, KRTAP12-1, IQCF4P, TAAR8, OTOP3, OR7E41P, OR8B2, RP11-560A7.1, RP11-822E23.5, CRYGB, RP11-688D15.2, MTND4P8, ABC7-481722F1.1, AC004006.2, AC005626.3, AC007568.1, AC011233.2, AC068831.12, AC073143.1,
AC093698.4, AC104843.4, AC130464.1, AF003529.2, AF238378.7, AGGF1P7, AL133247.3, AL591704.9, AP000350.7, AP000648.6, APOBEC1, ARL2BPP7, BIRC8, BNIP3P31, C1QBPP1, CARTPT, CATSPER4, CCT4P1, CEACAM4, CH17-118O6.4, CLEC6A, CLRN2, CTA-150C2.20, CTB-23I7.2, CTBP2P1,
CTC-360J11.6, CTC-447K7.1, CTC-499B15.1, CTD-2017D15.1, CTD-2151A2.3, CTD-2267G17.2, CTD-2355J17.2, CTHRC1P1, CUL4AP1, CYCSP44, CYP2AC1P, CYP4F10P, DEFA4, DEFB121, EIF5P2, EXOGP1, FGF3, FXYD6P2, GAPDHP26, GHC-1077H7.2, MAS1LP2, GS1-164F24.1, GS1-388B5.6, GS1-466O4.2, GU182343.1,
GU182353.1, HIGD1AP15, HINT2P1, H2BC1, H2BC2P, HMGB1P15, HMGB1P32, HMGN2P21, HNRNPMP2, HOMER2P2, HSPA8P17, HSPE1P24, IGHEP1, IGHV1-24, IGHV3-20, IGHV3-36, IGHV3-71, IGHV7-27, IGHVII-44-2, IGHVII-60-1, IGHVIII-2-1, IGKV1D-16, IGKV2-19, IGKV2-38, IGKV2D-29,
IGKV2OR2-2, IGKV2OR2-7, IGKV2OR2-7D, IGKV2OR2-8, IGKV3-31, IGKV3D-11, IGKV3D-25, IGKV3OR2-5, IGKV5-2, IGKV6D-41, IGLJ5, IGLV3-13, IGLV3-24, IGLV3-30, IGLV3-31, IGLV7-35, JKAMPP1, KB-1247B1.1, KRT128P, KRTAP10-13P, KRTAP21-3, KRTAP24-1, KRTAP5-14P, KSR1P1, LARP7P4,
LCE1A, LIPT1P1, LL0XNC01-177E8.2, LL22NC03-23C6.15, LL22NC03-48A11.14, LSM6P2, LYPLA1P1, MAGEB16, MAGEB5, MAS1L, MED28P8, MTCO1P17, MTCO2P5, MTND2P23, MTND3P9, NIP7P1, NIPA2P2, NUP58P1, OR10D4P, OR10H4, OR10S1, OR12D1, OR13C8, OR1D5, OR1S1,
OR2H5P, OR4A46P, OR4C9P, OR4E2, OR51F3P, OR52N5, OR5AR1, OR5G4P, OR5M14P, OR5T2, OR6C3, OR6C6, OR6C68, OR6C71P, OR6K2, OR6P1, OR7E10P, OR7E140P, OR8C1P, OR8I4P, OR9G2P, OR9I1, OR9K1P, OR9R1P, PABPC1L2B
